Organism: Sus scrofa
Source: Gene Ontology annotations
Aspect: biological process
Evidence codes: IEA electronic annotation

Genes annotated directly: involved in, IEA (4):
- SCIMP (SLP adaptor and CSK interacting membrane protein)
- TIRAP (TIR domain containing adaptor protein)
- TLR1 (toll like receptor 1)
- TLR2 (toll like receptor 2)

GO term: toll-like receptor TLR1:TLR2 signaling pathway
The series of molecular signals initiated by a ligand binding of a heterodimeric TLR1:TLR2 complex, followed by transmission of the signal by the activated receptor, and ending with the regulation of a downstream cellular process, e.g. transcription.
Identifier: GO:0038123
Synonyms: TLR2:TLR1 signaling pathway; toll-like receptor TLR1:TLR2 signalling pathway
Parent terms: is a toll-like receptor signaling pathway
